# CTP catabolic process

Organism: Macaca mulatta
Source: Gene Ontology annotations
Aspect: biological process
Evidence codes: IEA electronic annotation

The chemical reactions and pathways resulting in the breakdown of CTP, cytidine 5'-triphosphate.

Genes annotated directly (1):
- ENTPD7 (ectonucleoside triphosphate diphosphohydrolase 7): involved in, IEA

Identifier: GO:0006254
Synonyms: CTP breakdown; CTP catabolism; CTP degradation; CTP hydrolysis
Parent terms: is a nucleoside triphosphate catabolic process; is a pyrimidine ribonucleoside triphosphate catabolic process; is a pyrimidine ribonucleotide catabolic process; is a CTP metabolic process
